GO term: negative regulation of tumor necrosis factor (ligand) superfamily member 11 production
Species: Homo sapiens
Database: Gene Ontology annotations
Description: Any process that stops, prevents or reduces the frequency, rate or extent of tumor necrosis factor (ligand) superfamily member 11 production.
Identifier: GO:2000308
Synonyms: negative regulation of RANKL production; negative regulation of TNFSF11 production
Parent terms: is a negative regulation of tumor necrosis factor superfamily cytokine production; is a regulation of tumor necrosis factor (ligand) superfamily member 11 production
Regulates: negatively regulates tumor necrosis factor (ligand) superfamily member 11 production
Aspect: biological process
Evidence codes: ISS sequence or structural similarity

Genes annotated directly (1):
- LTF (lactotransferrin): involved in, ISS
